Organism: Homo sapiens
Source: miEAA, GO Annotations mature

microRNAs (2):
- hsa-miR-21-5p
- hsa-miR-675-5p

microRNA set: negative regulation of superoxide dismutase activity (GO:1901670)
